Compound: EPOTHILONE D
Species: Homo sapiens
Database: DGIdb

Targets (16):
- ABCB1 (ATP binding cassette subfamily B member 1): DTC
- TUBB8 (tubulin beta 8 class VIII): modulator; ChEMBL
- TUBB (tubulin beta class I): modulator; ChEMBL
- TUBB6 (tubulin beta 6 class V): modulator; ChEMBL
- TUBB4A (tubulin beta 4A class IVa): modulator; ChEMBL
- TUBA1B (tubulin alpha 1b): modulator; ChEMBL
- TUBB2B (tubulin beta 2B class IIb): modulator; ChEMBL
- TUBB2A (tubulin beta 2A class IIa): modulator; ChEMBL
- TUBA3C (tubulin alpha 3c): modulator; ChEMBL
- TUBA3E (tubulin alpha 3e): modulator; ChEMBL
- TUBA4A (tubulin alpha 4a): modulator; ChEMBL
- TUBB1 (tubulin beta 1 class VI): modulator; ChEMBL, TdgClinicalTrial
- TUBB4B (tubulin beta 4B class IVb): modulator; ChEMBL
- TUBB3 (tubulin beta 3 class III): modulator; ChEMBL
- TUBA1A (tubulin alpha 1a): modulator; ChEMBL
- TUBA1C (tubulin alpha 1c): modulator; ChEMBL
